Pathway: Xanthinuria Type I
Species: Mus musculus
Database: SMPDB, Enrichment Map gene sets
Identifier: SMP0000512
Note: members projected from human orthologs

Genes (37):
- Ada (adenosine deaminase)
- Adcy2 (adenylate cyclase 2)
- Adsl (adenylosuccinate lyase)
- Adss2 (adenylosuccinate synthase 2)
- Ak1 (adenylate kinase 1)
- Ampd1 (adenosine monophosphate deaminase 1)
- Aprt (adenine phosphoribosyl transferase)
- Atad1 (ATPase family, AAA domain containing 1)
- Atic (5-aminoimidazole-4-carboxamide ribonucleotide formyltransferase/IMP cyclohydrolase)
- Dguok (deoxyguanosine kinase)
- Entpd5 (ectonucleoside triphosphate diphosphohydrolase 5)
- Entpd8 (ectonucleoside triphosphate diphosphohydrolase 8)
- Gart (phosphoribosylglycinamide formyltransferase)
- Gda (guanine deaminase)
- Gmpr (guanosine monophosphate reductase)
- Gmps (guanine monophosphate synthetase)
- Gucy1a2 (guanylate cyclase 1, soluble, alpha 2)
- Gucy1b1 (guanylate cyclase 1, soluble, beta 1)
- Guk1 (guanylate kinase 1)
- Hprt1 (hypoxanthine phosphoribosyltransferase 1)
- Impdh1 (inosine monophosphate dehydrogenase 1)
- Itpa (inosine triphosphatase (nucleoside triphosphate pyrophosphatase))
- Nme6 (NME/NM23 nucleoside diphosphate kinase 6)
- Nt5c2 (5'-nucleotidase, cytosolic II)
- Nudt2 (nudix hydrolase 2)
- Nudt5 (nudix hydrolase 5)
- Paics (phosphoribosylaminoimidazole carboxylase, phosphoribosylaminoribosylaminoimidazole, succinocarboxamide synthetase)
- Pde10a (phosphodiesterase 10A)
- Pde4d (phosphodiesterase 4D, cAMP specific)
- Pfas (phosphoribosylformylglycinamidine synthase (FGAR amidotransferase))
- Pnp (purine-nucleoside phosphorylase)
- Ppat (phosphoribosyl pyrophosphate amidotransferase)
- Prps1l1 (phosphoribosyl pyrophosphate synthetase 1-like 1)
- Rrm1 (ribonucleotide reductase M1)
- Rrm2 (ribonucleotide reductase M2)
- Txn1 (thioredoxin 1)
- Xdh (xanthine dehydrogenase)
